Organism: Gallus gallus
Source: Gene Ontology annotations
Aspect: cellular component
Evidence codes: IEA electronic annotation

Genes annotated directly (1):
- MAD2L1 (mitotic arrest deficient 2 like 1): part of, IEA

GO term: mitotic spindle assembly checkpoint MAD1-MAD2 complex
A protein complex involved in the assembly of the mitotic checkpoint complex that in turn inhibits the anaphase promoting complex/cyclosome (APC/C). The MAD1 dimer recruits the open form of MAD2 (O-MAD2) turning it into the closed form (C-MAD2) upon binding. C-MAD2 inhibits CDC20, a member of the APC/C, upon release from the MAD1-MAD2 complex.
Identifier: GO:1990728
Synonyms: MAD1-MAD2 complex
Parent terms: is a protein-containing complex; part of cytoplasm
